Disease: neurodevelopmental disorder with microcephaly, seizures, and cortical atrophy
Species: Caenorhabditis elegans
Database: Alliance of Genome Resources disease annotations
Description: An autosomal recessive intellectual developmental disorder characterized by severe global developmental delay with poor motor and intellectual function apparent soon after birth; postnatal progressive microcephaly; and early-onset, frequent, and often intractable seizures that has material basis in homozygous or compound heterozygous mutation in the VARS1 gene on chromosome 6p21.
Identifier: DOID:0070755
Synonyms: NDMSCA; VARS1-related condition
Parent terms: is a autosomal recessive intellectual developmental disorder
Evidence codes: IEA electronic annotation

Associated genes (1):
- glp-4 (Valine--tRNA ligase): implicated via orthology, IEA based on VARS1 (Hsa)
